# platelet maturation

Organism: Sus scrofa
Source: Gene Ontology annotations
Aspect: biological process
Evidence codes: IEA electronic annotation

A developmental process, independent of morphogenetic (shape) change, that is required for a platelet to attain its fully functional state. A platelet is a non-nucleated disk-shaped cell formed by extrusion from megakaryocytes, found in the blood of all mammals, and mainly involved in blood coagulation.

Genes annotated directly (1):
- SLFN14 (schlafen family member 14): involved in, IEA

Identifier: GO:0036345
Parent terms: is a cell maturation
